Organism: Homo sapiens
Source: Alliance of Genome Resources disease annotations
Evidence codes: IAGP association of genotype and phenotype

Associated genes (1):
- NDUFB3 (NADH:ubiquinone oxidoreductase subunit B3): implicated, IAGP

Disease: nuclear type mitochondrial complex I deficiency 25
A nuclear type mitochondrial complex I deficiency that has material basis in homozygous and compound heterozygous mutation in the NDUFB3 gene on chromosome 2q33.1.
Identifier: DOID:0112067
Synonyms: MC1DN25
Parent terms: is a autosomal recessive disease; is a nuclear type mitochondrial complex I deficiency
